# XRCC5 (X-ray repair cross complementing 5) (part 3 of 3)

Organism: Homo sapiens
Source: TFLink, small- and large-scale evidence

Targets, continued:
SH3BGRL, TMBIM1, BCAS1, GPR137C, STARD10, WSCD2, RAB9A, GPER1, SIRPA, SCN2A, RHOJ, PTPRA, HACE1, METTL2B, SCGN, SNTB2, SACS, SEZ6L2, SNCAIP, SEC22A, ARPC2, PGBD4, ZNF486, TXNIP, FDPS,
STAT3, RHAG, RNF130, RPL35, KCTD6, LPAR6, STIP1, ACOX2, GALNT12, TEX38, SCNM1, ATXN1, PPP1R12B, FA2H, MAT2A, TUBA1B, TGFBRAP1, TXNDC16, ZC3H7B, ATXN2, RPS3, FANCG, RABEP2, TUBGCP6, LST1,
RFXAP, ADRM1, EGLN3, TRIM4, ENPP3, LMAN1L, LRRC36, METTL15, ATG12, RNASET2, UBA2, TCFL5, DEPDC5, TRAPPC2L, FLT3LG, RFESD, SLC66A3, METTL5, EXD3, CCDC6, LSAMP, XTBD1, SOCS6, SDCBP, GOPC,
WTAP, NLRX1, TLDC2, RFX2, ZGRF1, PODNL1, MANEAL, ATXN7L1, CRIM1, CYRIB, NKTR, MPZL3, MED22, FTL, SPRED1, SLX4IP, LRAT, RAB11FIP2, ABHD13, DEUP1, MGRN1, RPRD2, HNRNPA0, SUPV3L1, PDCD10,
ZNF710, LCORL, SRGAP2, MSX1, RIOX2, TNFRSF10C, CEP350, SAMD14, ERBB3, KRTAP5-5, IQCE, P3H2, TMED6, MYADM, ZNF26, UBXN7, TAGLN, EMP2, UBASH3B, DEF8, RASD1, KIRREL2, MAB21L3, MACROD1, CRIP1,
FCHO2, ZNF197, IL11RA, ATXN7L2, BUD31, ATP1A1, GNG5, MVK, PNRC1, PLS1, F2R, TMCC1, RMC1, TBC1D13, ZSWIM9, ZNF487, ING2, ZNF638, IKBKG, FBXL19, SMIM15, RTTN, FRRS1, EMC8, EFTUD2,
PIGU, TXNL1, DRG2, MTFMT, PARD3, OAS1, FBXO31, SNX14, MARCHF4, SLC71A3P, PEX5, C1S, CABP1, VCP, ZNF704, RRS1, PCDHB16, LDLRAP1, TTC34, FIP1L1, TIMCC, ITGB3, EIF5B, ZFP69B, SMPD4,
CHEK2, ARL5A, CNOT8, DBP, ZBTB3, FCHSD2, UBTF, ZNF843, MMD, PRR13, NOC3L, ZDHHC2, PRICKLE1, ID1, RAB3IP, E2F1, FADS2, GPRIN1, THBS1, GTF2H3, DCTN4, BPNT1, PPP2CB, CNGA4, ZNF619,
ING1, SAFB, CUEDC1, TRPV3, YTHDF2, FAM174C, ECH1, PRDM15, DNAJC16, SIAH2, MEIS1, ATP5PD, TRGV8, VAMP7, RAC3, CERCAM, DSTYK, PHOSPHO1, SNED1, VANGL2, NHERF2, CROCC, C5, NSFL1C, SNX19,
TXNL4A, EAF2, SPACA3, NCK2, TIA1, DTNB, RABAC1, SRGAP1, ATXN2L, ARL5B, JUNB, DYNLT2, SLC51A, GART, PRPF6, ACTR1B, CISD3, INSM2, ATP5MF-PTCD1, CTNND1, EIF3H, DGKI, MAOA, PLCXD1, CTDSPL2,
RPL24, ALKBH2, HFE, MARK2, ZMYM3, LTBP3, NFKBIL1, TCHP, CORO7-PAM16, PARL, SLC12A9, EFL1, VPS9D1, GUSB, MYO15B, THAP11, KLRG1, SEC16B, MBTPS1, CSGALNACT2, ARPC5, TFE3, PDCL2, POPDC2, RAB3D,
RPS8, PRDM10, GGT7, TBC1D7, GFI1B, MCM4, KYNU, SLC25A48, POLR3F, RUSC2, BRF2, IL6ST, SFMBT1, PDLIM2, AVL9, S100A4, TES, BLM, BBOX1, C1QTNF1, XPOT, POLR3GL, PER2, ATXN3, SNRPB,
ANKRD2, POLR1A, ADGRF3, LSM12, MCC, COA6, RPS26, PHB1, GAD1, ZNF652, KNTC1, RASIP1, EMC7, CEP162, NAA50, TOR1AIP1, ISLR2, TMEM120B, DENND1B, SLC22A4, BPGM, SACK1A, HOXC10, IQSEC1, PGAP3,
UBR1, CEP57, DCAF12, PRSS12, DTWD1, ARG2, DUSP19, SIRT6, RNF10, CFAP410, RCOR2, PTPRH, PALM, PCDH15, AFF1, ZNF142, RPP25L, EIF2D, EFEMP2, SPRYD7, ZSCAN21, MPIG6B, LYPD6B, DALRD3, ZNF846,
FANCA, ASNSD1, STOML1, SLC44A1, EEF1AKMT4-ECE2, FGF7, FBXO28, FDXR, TRAK1, PRKCSH, TIMM44, RPS18, COL8A2, ARL4D, KEL, CAGE1, DOT1L, KLHDC10, PPP3CB, CCNB3, SNRPD2, MYLIP, ZSCAN25, RPTOR, RFC3,
PALS2, CCDC71L, CDK17, GTPBP2, LEPROT, DOP1A, TCAF1, LAMB2, DGKG, TMEM272, ATG5, TUBB, SYF2, ABCB6, FBXO4, SLC25A6, GAMT, NUP133, WDR20, TEAD3, C12orf76, GSTP1, ZBED8L, ZBTB12, CCDC163,
TAB2, SRCIN1, IRF2, RPA2, MICU2, INTU, IRF3, PPOX, ZDHHC17, CELF6, TRIM44, VPS33A, IGLV1-47, IL20, AP1S1, TLE1, NDUFV1, PGP, EIF5A, PSMD6, FGFRL1, MXI1, ATG3, CARF, CNEP1R1,
SYT9, CNOT1, IER5, LRGUK, ARSG, THEM4, ARHGAP45, SLC25A4, ARNT, SIX2, NAA20, RUMY1, EPHB1, ADPRM, GTF2F1, PLOD2, IGLV9-49, ALOX12B, PIK3CD, USHBP1, GLDC, GAB1, DRC8, SSTR3, PQBP1,
ZNF432, ZFTRAF1, BCL2L1, ZNF615, MTRR, ALDH5A1, H2BC15, VPS18, POFUT3, CBX3, PRKCB, PMS2, GMFB, RUNDC3A, PLEKHG4, CHKB-CPT1B, SP4, ZNF45, MXRA8, MAGEE1, MYO18A, POLQ, ACTL6B, FAT1, C15orf40,
ARTN, TMEM74, MAPK6, TSNAXIP1, TEX22, ANTKMT, FTH1, CBX1, POLG, PPP2R5A, PRELID2, PRDX5, TEKT4, RNF111, PAK5, RPIA, HNF4G, FAM217B, HROB, LRP2BP, SHARPIN, SF3A1, NUDT1, ARMC1, SIDT2,
IGLV1-40, NME2, LIG1, THG1L, CFAP96, SPIN1, SALL2, ZNF3, ZFP82, APBA1, MITD1, BLOC1S1, ANKRD36C, ARF3, SMAD6, GAN, RIPK2, CAMSAP2, DMPK, RAVER2, LARS1, POPDC3, NFE2L2, RARS2, BMPER,
IL13RA1, CEP120, IL40, ANK3, ZNF397, RBM45, B3GALNT2, CDH22, SDCBP2, ACSM2B, OPTN, CORO1B, MIX23, LRRC47, LUC7L2, EPHA1, SELENOO, CIRBP, IQCB1, HEXA, HPS5, RUVBL1, CDC37, KRR1, SOWAHA,
CHCT1, GDPD5, FUOM, TSLIG2, PALM2AKAP2, NACC1, UBXN2B, TAS1R1, RPS10-NUDT3, NADSYN1, PLK3, MOGAT3, CYP2E1, C16orf86, PDGFD, TSC22D4, ZNF879, LAMTOR5, KCMF1, UBL5, PEDS1-UBE2V1, XPO6, VANGL1, RACGAP1, EMC2,
PHF1, CHD1L, CC2D2B, DUT, PGPEP1, ARHGAP4, ACTR6, TM4SF19, LRRC37B, PIGB, PET117, TMEM219, RPP21, MED7, ITGAL, SQLE, PPA2, RGS10, M6PR, ADGRG7, TLK2, CBLL1, TAF5L, POC5, NGEF,
ZNF664, TM9SF3, TRAV8-6, SLC5A6, ARMC5, MDM2, MYL6, CACNA1A, WASL, ILRUN, LHX3, RICTOR, CCDC69, KRT81, MON2, MRPS35, TIGD1, PHKA2, TANGO6, SEC31A, CNTD1, ALDOC, CALM3, RAB33B, ADAMTS6,
ARID5B, ZCCHC7, U2AF1L4, CSRNP1, REV3L, ASIC1, C3orf52, LRIF1, RRAGB, PAFAH1B3, WFDC3, AP3B1, PSMC3IP, LZIC, RMDN2, ZNF695, DHRS4, SUB1, DNAJB2, RTN4RL2, C2CD4A, SRR, FANCI, KDSR, SNRPB2,
POMT2, KRTAP3-1, BTN2A1, KRABD2, BAG6, CCDC88C, LMLN, CORO7, ULK4, USH1G, DDX47, TAF5, WDR41, HEMGN, CRLF3, UBN2, MED13, AJUBA, INPP1, GPI, CSTPP1, MFSD6, TPST1, USP40, EIF3G,
CCDC63, SYNCRIP, CSTF3, DMKN, ARHGEF7, CCSAP, SUPT16H, COL4A5, ING5, DCAKD, LRRC42, EPC2, VPS39, XXYLT1, FBXO21, IGF2, RYBP, TMEM221, CCT6A, AHNAK, BBS1, MDC1, SCRN2, TATDN3, RPS15A,
AP1AR, B4GAT1, DDX49, MEX3B, COQ8B, ENOPH1, SKIC2, AAMDC, RPL27, SH2B3, RBFOX2, SLC2A10, ATOX1, ZSWIM1, TEX10, NOB1, ZKSCAN4, ADSS2, NTF3, PIGS, REXO1, KLHL18, MFN1, TOX4, RINT1,
CNTN2, KPTN, UBE2E3, GIT1, USB1, PTCD3, FARSA, SNAP23, NR2C1, TMEM177, OGDH, BIRC5, DET1, TNIP1, ZCCHC8, HSPE1-MOB4, GPR107, TOMM6, ATP6V0A1, P4HA1, GTF2IRD1, CHMP1A, GLMN, KBTBD7, TP53BP2,
CNOT11, TJP1, ATG16L2, CHCHD1, RNASEH1, CNKSR3, KANSL1, GYS1, CANT1, ITGA9, MIMS2, DPH1, SEZ6L, ZNF511, KATNIP, RPL37, VTI1A, COX6B1, PARP16, S100A14, EFCAB13, SLC31A2, ZNF391, PMM2, RNF8,
PHKG1, SELENOP, AP5B1, TBC1D17, HSPA2, CDCA4, TGFBR3, STX4, TIMMDC1, KYAT1, AIFM2, EIF4E3, DLG4, C20orf203, MARCKS, KIAA0513, C14orf93, ANPEP, MYCBP2, ZNF717, SCN3B, WBP2, SPRY2, PHRF1, INVS,
EXTL2, THAP1, R3HDM2, RPE, APOBEC3F, CCDC187, TUFM, HDDC3, MSTO1, TSGA10, PSMC2, PARP1, CCDC144A, C5orf63, SETD2, TAF9, ZMYND8, KIAA1586, PLEKHA6, TSTD3P, DKKL1, LGI4, SOX7, CEP85, DHCR7,
TMEM132A, RFXANK, TOP1MT, CEP128, ZNF461, RPL41, KIF27, WDR48, MAFF, EFHC1, ANAPC10, CMC4, PGLS, GNMT, DAGLA, TECPR2, PRAP1, SCAF8, CAPRIN2, STX18, PACSIN3, AKIRIN2, PLCH2, POLD3, HIKESHI,
CLSTN1, CCDC9, HMOX2, NUP42, STX12, ZNF674, DZANK1, SLC35B2, ZNF282, MBD1, TRAF3IP2, MTMR9, NFRKB, FEM1B, SUMO2, ZNF138, ASXL2, MRPL33, SCAF1, CENPF, POC1B, ARHGAP40, PDK2, ISY1, CIC,
DCAF11, ICAM4, SIPA1L1, CLIC4, ABCC11, ETFRF1, ZNF23, ANGEL1, TIFA, DOCK6, MND1, KRT10, EPG5, GLRX2, TTC4, BTK, RPF2, CRELD2, TSLIG3B, RAF1, IFRD1, CIPC, BCL6, SCO2, UBE2E1,
FKBP4, PMM1, PCNX4, DNAJA3, SLC12A6, PRRC2A, ACSL6, ZNF235, ZBTB20, ADGRA3, CPQ, DNAJC7, ABT1, YOD1, CTR9, GIPR, CRELD1, RTF1, CDH23, RPL10, CREB1, SACM1L, RAD1, MTF2, KMT2C,
GOLGA5, IL6, SCLY, ZNF585A, KBTBD6, GBX2, UBE2H, OSGIN1, ZNF337, ATF7IP, ZER1, TRMO, GRAMD4, FKBP7, EEF1A1, C7orf25, VASH1, IGLV3-32, TNFSF4, DNAJB11, CFLAR, CLN3, FERMT1, AANAT, ERVFRD-1,
SMC3, DPF1, VAT1L, PLAAT5, NUP214, UBR2, NMB, TTR, KCTD20, COX14, MYO1D, MRPS30, MED24, MLF2, STMN3, ANKRD31, SNX17, YIPF5, RGS4, SCNN1G, ESCO1, KANSL1L, ILDR2, MALRD1, MOCOS,
TMEM116, PSAP, ADGRE2, PLA2G4D, RCVRN, ARMH3, JADE1, SIRAL2, RHBDD3, ESRP1, SETDB2, PLEKHA2, SPINK4, NDST2, REXO4, MPV17L2, CNOT10, FTSJ3, CPEB3, ITGA7, USP31, RTN2, TMEM129, SPICE1, ADGRL1,
JOSD1, CCDC196, THAP10, MAP3K11, NEK1, BASP1, CCDC194, PHF23, ZNF66, PPM1K, AGTPBP1, LARP1B, CRADD, ZC3H11A, MAPT, CP, SAMD11, MMRN1, GOLPH3L, IZUMO4, MAPKAPK3, PRPF18, ARFRP1, PPP6R2, QNG1,
MROH1, PIGBOS1, PARP6, P2RX6, PCID2, TNS1, CWC22, KIRREL3, PRDX1, RAB2B, ARFGAP1, VAC14, SH3BGR, RAPGEF3, CBLN2, TMC6, ZNF343, SREBF1, MGST3, JKAMP, SGTA, STX16, FNTA, ARID3B, PCDHGB7,
SAMD4A, FOXJ3, DNAJC3, ZNF114, EHD4, ANKRD12, MAP3K13, SLC29A2, SMG9, FASTKD3, GADL1, SLC4A1AP, NBPF3, TRAPPC2, ETV4, IFT20, TENM3, YAP1, CREB3L2, CCDC112, PLAUR, NFASC, FBXO30, BRWD1, PDXK,
AKNAD1, SUGP1, PNKP, KCTD14, FASN, FBXO22, GPHRB, ATF4, RHOQ, PSMD1, B9D1, SSX2IP, PECR, UBE3B, HINT3, SSR3, CCDC175, RER1, ARHGEF6, DHFR, SPOCK1, TLE6, ZMYM6, DIXDC1, ZNF644,
CD22, CRBN, TESK2, BBS5, PCM1, ENTREP3, CLYBL, DNAAF19, RPS6KB2, VAMP4, C1orf52, CYCS, KIF22, LINGO1, TCEA1, CDC42, TM9SF2, ARMCX5, MC5R, RRBP1, ZFAND5, RPL36A-HNRNPH2, UGGT1, PHF11, NHLRC2,
PCTP, C18orf54, IDH3B, SLC35B1, ADCY7, PCNT, C6orf52, RAB3GAP1, CNOT6, SLC39A5, DRAP1, LMO7, GPATCH3, GBP2, PALLD, OPA1, SEC31B, IGBP1, ACBD6, DAZAP1, PLXND1, HCN1, KLHL12, TMEM161B, AMBRA1,
MRPS25, BOLA1, TMEM106C, MEGF10, TRAPPC9, NDUFS3, HTT, JARID2, FXN, ZNF239, GAA, PURB, PDE11A, BBX, CFDP1, MEIG1, BBS10, SLC2A2, PRIM1, NELFA, YWHAE, AARS2, FBXW8, P2RY6, PSMD11,
MAML1, CHTF18, BCAR3, FTCDNL1, UNC79, BACE1, SRP9, SLC6A6, NEK2, TRAV9-2, R3HCC1, AGPS, GLUD2, CXXC1, SKIC8, SLC39A3, TTLL13, EIF2B2, ZNF117, BTBD7, PSIP1, SLC22A14, UBE2V1, TCP11L1, SKA1,
RHBG, TMCC3, JMJD6, COX7A2L, SRARP, NISCH, IGSF8, GPR146, DNPEP, KATNBL1, CDK2AP1, GATAD2A, ARHGEF1, PHYKPL, ASPHD1, RCL1, AGO1, MAML3, APOBEC3G, TMEM87A, TM7SF3, ZBTB18, POLR1G, GEMIN7, PLEC,
PHOSPHO2, ACTR3, ARHGEF12, PLEKHJ1, DDOST, GAP43, ZFP1, KIF13B, EBNA1BP2, TRMT11, MAST4, PON3, DYNC1I2, CCDC106, GRPR, FKBP1A, HECW2, TAF3, C11orf71, RPH3A, PPFIBP2, WIPI2, CACYBP, SAP130, NOL7,
PSMA6, PLPPR1, MAN2C1, CPAMD8, ARHGAP27, BCKDHB, COL27A1, COQ10A, IGDCC4, VASP, B4GALT6, DUSP9, EID2B, TENT2, CCDC15, JMJD4, PPIA, ZNF503, CIMIP2C, TMA16, PRPF31, AP4B1, XPO5, FAM120A, TAF15,
SPP1, DYNLT2B, FAM114A2, PACRG, ORC2, MXD4, TSC1, MAOB, AIPL1, COG2, ENTPD2, FRMD6, SMARCE1, LRP6, EXOSC3, KDM2A, CCDC90B, SNX16, LUC7L3, PPIB, ATP8B2, ST7, RNASEK, GNAI3, MOB3B,
NELL2, SLC5A11, LMF1, BCO2, SNRNP27, RERE, NHLRC1, SASH1, ZNF7, RPS17, ATP8B4, UFSP2, ADPRS, SLC39A1, USF2, AGPAT5, ARID2, RAPGEFL1, C2orf68, TSEN54, CEP170, PRKCG, NELFB, PRMT5, CCDC159,
PBLD, ITM2C, LMBR1, FSIP2, SOX5, PYROXD1, SPRYD4, LITAF, PHLDA1, MTERF4, APH1A, NPDC1, KIF1C, CFAP20, CPED1, ACTG1, TFRC, FAM89B, MED4, DNAJA1, ZNF565, CUL1, DDIT4, SPIRE1, KCNK5,
TMEM92, TM7SF2, SRP68, FAM8A1, PDE9A, WDR13, CXCL8, ZNF783, CDC37L1, ZNF143, UNC80, PIK3C2B, CCT3, ABHD14A-ACY1, SUCLA2, RPL30, CTNNA2, CMTM6, PPP3R1, NELFCD, ZMIZ2, SPOP, TM6SF2, ATP7B, TNFRSF8,
VRK2, MARK4, IPO9, HOGA1, HSPE1, ARL6IP4, ENPEP, SART3, MRPL13, HMGCS2, RNF19A, CNOT2, ZNF384, LPCAT3, DLEU1, FMC1, TENT5A, C1orf159, SARS2, RBMX, SLC7A7, GULP1, MYL5, RGS6, MATCAP2,
WDR47, TDG, PIK3IP1, DCUN1D4, CD53, MIA2, SKAP2, DIAPH1, SLC18B1, LRRC59, SLC60A2, DPAGT1, IFT46, ARSK, EFNA4, MSL1, PATZ1, DDX55, SLC13A5, ITPRIP, PTPN6, TRMU, LRRC23, CCS, RNF19B,
OAT, FRAT1, RBM23, SMCP, ATP6V1A, PLSCR4, XBP1, COPZ1, GRSF1, LAMB3, VWDE, LYRM1, ZNF175, EIF2AK1, DYNC2LI1, RPL38, TPP2, MYO19, FCAMR, NOTCH2NLA, GDF15, NQO2, TERF2, TLL2, WSB2,
NLRC4, SDHB, ENTPD8, DDAH2, RBM19, USP3, SPPL2A, WDHD1, CNN3, QDPR, HECTD3, ARL8B, RIGI, LCTL, ADCK5, NUP37, ADGRA2, DNMT3A, GREB1L, SH3KBP1, NCOR2, FAM47E, SGMS2, AQR, NBAS,
ELAPOR2, SEPTIN2, TBXAS1, DDX1, H3C1, CYSTM1, TMED4, GDPD3, DGKZ, TATDN2, FHIP2A, ATOSB, MAD1L1, BMI1, TRPV2, STK33, ZNF420, CDKL3, PHETA1, AFF3, DTWD2, CLTB, PSMD13, NKX3-1, ENOSF1,
PEX12, U2AF2, CEP135, ATP13A4, CTSA, SERTAD1, SDHAF2, LARP7, METAP1, RPS14, WASHC5, SETD1B, BCS1L, RTKN, CNPY2, TRPC1, PTCD1, TOB1, CYB561D1, ITPRIPL2, DHRS13, CASZ1, ZBTB7A, HBEGF, FXYD7,
NSMCE2, TRAM1, TMTC3, ANKRD6, TM2D3, SATB2, UBOX5, KDM7A, SPINK1, PRKCH, FBXO6, ANO3, STAM2, KCTD5, LSM14A, DHX35, H2AC21, CD70, KCTD13, HIPK3, PRPF40B, ARL4A, ANKRA2, ZNF286A, ZNF76,
USPL1, GNL2, CDC73, RNASE11, HNRNPDL, ELL, SLC35D1, DAPK2, RPP14, PKM, PLCH1, MAP1LC3A, C8orf44, COBL, PSME3, DUSP28, THOC5, WWC2, CAV1, ADD3, RSPH14, PPARG, HTR5A, ANKRD9, PINX1,
NUB1, RTEL1, THAP12, ART5, ZBTB16, SERTAD3, NPAS2, SELENOF, CLMP, GGPS1, PKIG, SMOX, ZNF256, LDAH, AGMAT, MMS19, SOX6, LARGE1, UBE2O, LMNB1, HYCC1, TMEM167B, COMMD3, CALCOCO1, FANCM,
SP140L, AKAP17A, STYK1, ZNF808, DCAF5, MRPL53, ZFP37, PHF19, ZNF300, RNF168, TMEM101, EXTL3, CTSB, ELAVL1, RAB8A, DEDD, CS, ABCA2, IL1RAP, KANK2, THYN1, SGK3, KIAA1217, TRIM36, SERPINA1,
HOXA13, DPYSL5, ZC3H15, GTPBP4, LRRC8C, DNAH10, HMGB1, GSK3B, ZNF35, PFDN4, SRRM5, SNRNP200, SIAH1, MYO9B, SLC16A9, FKBP3, WDR27, TRIM46, MAN1A2, SUGP2, SECISBP2, SLC25A45, YME1L1, ARGLU1, RBX1,
FADS1, TTC5, CCDC142, ATP5F1E, ATP6V1G2, ACOT9, ATG4B, NDUFAF4, NVL, DCUN1D5, TTC22, ABHD12, UGT2A3, CPPED1, INTS2, APOLD1, HACD2, SNTB1, TRMT10C, TRIM35, RERG, SYBU, TIPARP, RNF40, MLLT10,
TSHR, STAU2, C16orf89, TCP11L2, ARPC1A, NFXL1, ADAP2, SLC17A5, CENATAC, RACK1, PRDM4, SLC27A2, DDX50, STON2, CCDC122, ZFP69, PRIMPOL, NMUR1, RRAD, PPIL2, RAB32, HDAC8, HDAC11, FUT6, PALB2,
ACBD5, SPSB3, HGS, SOCS3, SFSWAP, TAF11, RBM15B, CRYZ, DCAF8, MTERF2, FEM1A, FLNB, MAN2A2, NR1H2, MIF, TP53TG5, SH3GL1, POLE, HOXB2, LACC1, POLR2K, TMEM248, ETS2, NASP, VPS26C,
MRNIP, GRB7, ZSWIM4, METTL18, LRFN4, TMEM65, RCE1, ZNF34, MAPK8IP2, SAMD12, CGB1, HSP90AB1, PHC2, AZI2, BRIP1, ATP5MF, DNAJC27, GAB2, SLC36A1, OMA1, ZNF771, C1orf56, ZNF823, ARL14EP, COLGALT1,
EXOG, QSER1, TYW2, TRAPPC12, FNDC5, CORO1A, HMGN2, FKBP2, COMMD1, CLDN6, CABIN1, BLVRB, DNAAF11, CEP44, OXTR, FAM107B, WNK4, MUC1, FAU, PCCB, AMMECR1L, TRIM23, NLRP12, KCNH4, ZNF570,
KCTD10, BLTP2, STRN3, KCTD16, ELOF1, FAF2, NEDD4L, ABLIM2, PRSS21, SYTL2, BTBD9, ZSCAN12, BPHL, NDUFS7, COX19, ANAPC11, PRDM16, STX3, UNC119B, INTS5, DKK1, FAH, HASPIN, RASGRF1, ARHGEF28,
PITX3, COPS8, BIN1, RESP18, CREB3L4, KLC4, WRNIP1, KIF2A, ZNF581, AMFR, SMYD3, NEIL2, SHB, DYNLT4, CIB4, ARID1B, NDUFS2, API5, ATP10B, DNAAF1, NOTCH1, TECPR1, DCAF17, GNB2, RSF1,
TMED2, POLD4, ZKSCAN3, LAMB4, UCHL5, DPP3, MIPOL1, TMEM230, COCH, KCNB1, MAPRE2, TNFAIP2, XRN1, PFKFB3, FIG4, NT5C1A, C5AR1, RO60, CFAP65, LRRC27, OSBPL3, POLR1H, SNAPC5, CEMIP, CERS2,
HNF1A, PCGF6, SHROOM3, ZFR, RWDD3, SUGT1, COA1, ZNF180, LANCL1, MTNAP1, CD72, HOMER2, IMP3, RNF44, FAM78B, SYPL1, RPL22, SNORC, USP9X, TTC33, DGUOK, PRORP, HSPB6, ARHGAP22, ARMC12,
MAU2, AFF4, TP73, CAST, HSD17B7, TET3, ZNF862, RDH13, BMPR1A, SSH2, BOLA3, DMAC2L, WFIKKN2, RNF214, PREP, SLC12A5, STARD3, ZC3H6, ZNF680, GATM, GPR137, TCTN3, MRPS18B, GPR160, C8orf82,
ADNP, BCAT2, CTDSP2, SLC10A3, AGPAT4, ZNRF2, PRKAB1, KLHL22, MAF1, RABGAP1L, DNAL1, LCN2, ZNF697, FRG1, PHF13, ZNF629, CHMP4B, ATP5F1A, STEAP1B, TUBA4A, VPS11, PNPLA7, E2F8, FAM117B, ZNHIT6,
ZNF225, GRIA2, GRINA, AQP6, SMAD7, METTL2A, ORC6, P3H4, RSRC1, ARHGEF39, ARHGAP17, ZNF649, KRIT1, CEACAM7, RIN1, CTTNBP2NL, AIM2, AURKAIP1, IKBKB, RRP1B, TAF2, ZFP36L1, ZNF69, CUEDC2, FBXO15,
TRIM65, GPN3, RBBP6, BIRC7, GLIS2, LEFTY1, MTF1, ZNF561, RAPGEF1, SH3YL1, SYT5, H1-3, NHP2, DHDDS, DMD, HAX1, PHYH, SYNE4, GTF2H2C, ALKBH8, SKIDA1, AIG1, MST1, CDCA2, SLC14A2,
TSN, ITGB2, MAP3K10, USP2, RBFA, NR6A1, WASHC4, PROCA1, KDM4D, BCL2L2, VIPR1, SMARCD3, YES1, EIF4ENIF1, CDC42EP3, POGZ, CCDC83, RPL36A, TRAV5, PTPN1, ACSF3, HAUS1, EIF1, BCKDHA, TDRD3,
SELENBP1, ZNF554, COL1A1, PXT1, SCG3, ASF1A, USP33, TRIB1, LIPT2, ARID4B, DGKQ, CDYL, NHSL1, PDE2A, FAM114A1, ELAC1, ARL6IP1, CCDC174, TPST2, ATP1B3, DNASE2, NBN, EML6, ZNF436, NT5DC3,
TNFRSF10A, IFI6, NGDN, TEX48, PSMG4, ODR4, RPL7, C1R, HNRNPL, EIF6, DR1, TOP3B, PHB2, CFAP52, ODAD4, LRRC8E, MIEN1, SNAP29, HEXD, CCNA2, PPM1J, FGF13, FAM162A, CEP72, ZNF367,
CASP8, NEK4, TMCC2, TOX3, NDUFAB1, VMA12, ATG4D, IL19, CIMIP6, ZNF774, CLCN7, LCN8, PDZD9, USP10, LMBRD1, PDGFRA, RMDN1, ZNF184, ACSM1, IGF2BP3, COL6A1, FSD1L, BFAR, ZNF580, BLOC1S5-TXNDC5,
CARM1, PAAF1, PGAM1, CHTF8, AHRR, YLPM1, NEUROD4, LEMD2, SDK1, SCN8A, LGALS1, ELK1, PPP1R42, PLEKHM1, GLUL, TBP, DNASE1, HEBP2, SYTL1, MLXIPL, NRTN, SNRNP25, PLIN3, FXYD5, SF3B4,
NDUFC2-KCTD14, NEK5, MAK16, CPOX, MICAL3, CCDC12, SNAP47, ZNF526, SLC35E2B, SRP72, APOO, CALB1, MADCAM1, FUBP3, MCOLN1, DOCK7, CDK12, ASB2, ADAMTSL5, FGFBP3, RRP9, ERI2, SCNN1A, PRSS51, UTP18,
GMNC, H2BC4, ZNF232, BABAM1, HSD3B7, NR1H3, CARD19, NAPA, VPS28, EXOSC4, TSACC, UBQLN4, ZCCHC4, DYNLRB2, TBC1D14, WDR24, RNF114, CCDC177, DBI, PBRM1, CT45A10, NRM, POLR3D, ST13, IFI27L2,
COX17, VOPP1, PGGT1B, PRRC1, TRAF2, SATB1, IL17RC, NFIC, NUTM1, MYB, VARS2, LRRC1, RAD23A, AGPAT3, IGLV3-21, FBXL18, NCBP3, TUFT1, RMND5A, KIAA1671, SLC27A5, COG3, RAB11FIP3, MRS2, GPAA1,
KMT2A, ERCC8, TLCD2, MRPL17, PIP5KL1, AIFM1, RSAD1, NPAS1, MIGA2, HID1, ACTR1A, CUL9, DNLZ, INSR, ZNF639, PAXBP1, MFSD12, ARID1A, TSPAN12, QSOX1, FNIP1, SH3RF1, ARB2A, MKKS, SUDS3,
ATP6V0A4, KSR1, NT5DC1, ZNF227, CCDC59, KDM3B, SELENOI, C16orf95, WDR31, ADAM11, SEL1L3, ZNF623, ZEB2, CHGB, VWA7, LASP1, FZD6, DELEC1, CDK5R1, NANOS1, STX6, ERMP1, FAM182B, SRBD1, GABBR1,
CNNM3, LRRC63, TAB3, SPTBN1, URB2, NHLRC3, CCNT1, HSDL2, ERBIN, RAD18, KRT8, PEX3, SPSB1, FAM133B, PPP1R9B, KIAA1958, CEP170B, RPS27, ZNF654, SPIRE2, NDUFB9, DEDD2, MRPL34, C11orf98, PIGZ,
TTLL1, ENTPD6, DDX23, NOL12, BSDC1, NADK2, IDUA, ZNF585B, TIPE1, GORASP2, ZNF43, ARF6, KMT2D, MASTL, PEX19, SSBP4, STK38L, OGA, NETO2, SLC9A1, BATF2, SPPL2B, CFAP298-TCP10L, MFAP3L, NTN1,
SYTL3, YWHAZ, ZNF25, CHCHD5, RUNDC1, TMEM44, SBF1, TMEM260, COPS2, PLEKHG5, PLGRKT, ERAL1, SAXO4, PPP6C, MYBL1, AMPD2, MBOAT1, TAF13, MARF1, ANKRD24, ANXA2R, SACK1C, DIP2C, EIF2B4, NOP58,
DYSF, MAST3, EEF2K, DNA2, TTLL11, SNAPC3, RHOT2, TMBIM4, TSSC4, FIS1, ST8SIA1, UBXN2A, SLC19A1, SLC47A1, DYNLT1, ACVR1C, EXOSC2, CD24, TMEM14B, TUT1, DOHH, SLC39A9, STX2, RPL26, CEPT1,
SLC7A6OS, VAV1, TMEM40, FAM13C, DCTN5, PACC1, UCKL1, TMEM237, POLB, STAG1, NMNAT1, UTP23, VGF, TTC29, DAB1, HS1BP3, IQGAP2, NOC2L, CCM2, ZNF219, PEBP1, COG4, ASTL, DAAM1, FGGY,
CSAD, LMNTD2, SAXO5, PLXDC1, ANKRD18A, GLUD1, PFDN5, TRGV2, ACVR2A, TSKU, TSPAN19, LRRC8A, DOK1, PRKAG1, HTR1E, EP400, ACTN3, DLG3, NDUFB6, EPOR, CDKN2C, MAML2, CCDC24, PRKACA, CTTN,
TPGS1, CNBD2, POR, NR2F1, TSC2, CARMIL2, GSTCD, SMARCD1, PHACTR4, FAAP24, BTD, UBE2J2, DDX42, FRZB, RDM1, GBA1, FLVCR1, ZCCHC2, SEPTIN11, PSMF1, MRPL40, RSPH3, LGR4, NDUFV3, ATP2C1,
ZRSR2, STN1, SLC25A32, DEXI, SSBP1, TTC3, FOSL1, RSPH1, PRKCQ, CDK9, TM2D1, PFAS, BAZ2A, ANO8, NPRL2, ARHGDIA, RASGRP3, DDX59, DLL1, WDR83OS, ICA1L, COX4I1, RPRD1A, ACKR3, BRSK2,
RBP2, IFFO1, INTS13, PCDHB3, TTPAL, ZNF865, WDR53, EXOC1L, HDAC1, SAMM50, EBAG9, CD8A, PRNT, ANKRD13A, INPP5A, H2AZ2, PKLR, PPM1L, RRAGA, ZC3HAV1, SCRN3, SIKE1, C2orf42, RTN4, AK6,
MATCAP1, NDUFA5, MAD2L1, SELENOH, TMEM200C, C1orf35, SLC25A29, RAB27A, RERGL, LMTK1, RBM47, METTL14, HS3ST2, ERFE, ANKRD13D, SEPTIN1, GCAT, TTC27, TMX2, FBXL5, AK2, PLCXD2
